# cellular response to estrogen stimulus

Organism: Bos taurus
Source: Gene Ontology annotations
Aspect: biological process
Evidence codes: IBA biological aspect of ancestor; IEA electronic annotation; ISS sequence or structural similarity

Any process that results in a change in state or activity of a cell (in terms of movement, secretion, enzyme production, gene expression, etc.) as a result of stimulus by an estrogen, C18 steroid hormones that can stimulate the development of female sexual characteristics.

Genes annotated directly (2):
- ESR1 (estrogen receptor 1): involved in, IBA
- CLDN18 (claudin 18): involved in, ISS; IEA

Genes annotated directly: involved in, IEA (10):
- SFR1 (SWI5 dependent homologous recombination repair protein 1)
- A0AAF6ZDH4
- AR (androgen receptor)
- SERPINB9 (serpin family B member 9)
- OCSTAMP (osteoclast stimulatory transmembrane protein)
- BCAS3 (BCAS3 microtubule associated cell migration factor)
- WBP2 (WW domain binding protein 2)
- TRIM24 (tripartite motif containing 24)
- CDK12 (cyclin dependent kinase 12)
- MIR493 (microRNA mir-493)

Complexes and other annotated entities (1):
- Bta-Mir-493_pre stem-loop: involved in, IEA

Identifier: GO:0071391
Synonyms: cellular response to oestrogen stimulus
Parent terms: is a cellular response to hormone stimulus; is a response to estrogen
